Organism: Homo sapiens
Source: Enrichr library DisGeNET
Set type: genes associated with a disease
Resource: https://www.disgenet.org

Genes (9):
HSD3B2, BCL2L1, INSL3, GPX4, CBL, ATRX, RXFP2, CHRM3, CASP3

Set: Inguinal Cryptorchidism
